Organism: Mus musculus
Source: MSigDB 2026.2.Mm, GO molecular function

Members (11):
- Ercc2 (excision repair cross-complementing rodent repair deficiency, complementation group 2)
- Pif1 (PIF1 5'-to-3' DNA helicase)
- Setx (senataxin)
- Twnk (twinkle mtDNA helicase)
- Ighmbp2 (immunoglobulin mu DNA binding protein 2)
- Zgrf1 (zinc finger, GRF-type containing 1)
- Ddx11 (DEAD/H box helicase 11)
- Helb (helicase (DNA) B)
- Upf1 (UPF1 RNA helicase and ATPase)
- Dna2 (DNA replication helicase/nuclease 2)
- Brip1 (BRCA1 interacting protein C-terminal helicase 1)

Gene list: GOMF_5_3_DNA_HELICASE_ACTIVITY
5'-3' DNA helicase activity
Exact source: GO:0043139
